Organism: Dictyostelium discoideum
Source: Gene Ontology annotations
Aspect: biological process
Evidence codes: HEP high-throughput expression pattern; IDA direct assay; IMP mutant phenotype

Genes annotated directly (62):
- ap1b1 (adaptor-related protein complex 1, beta 1 subunit): acts upstream of or within, IMP PMID:22050483
- ap2a1-1 (adaptor-related protein complex 2, alpha subunit): acts upstream of or within, IMP PMID:19692567
- ap2a1-2 (adaptor-related protein complex 2, alpha subunit): acts upstream of or within, IMP PMID:19692567
- apm1 (clathrin-adaptor medium chain AP-1): acts upstream of or within, IMP PMID:12802059
- aqpA (major intrinsic protein family protein): acts upstream of or within, HEP PMID:36546731
- clmA (ANTH domain-containing protein): acts upstream of or within, IMP PMID:17050736; IMP PMID:19692567
- cln3 (Batten's disease protein Cln3 family protein): acts upstream of or within, IMP PMID:30251676
- cpnA (copine A): involved in, IMP PMID:17259548
- ctnA (component of the counting factor complex): involved in, IDA PMID:38986731
- DDB_G0279443 (hypothetical protein): involved in, IMP PMID:25546705
- DDB_G0280955 (RabGAP/TBC domain-containing protein): involved in, IMP PMID:18636095
- DDB_G0285365 (hypothetical protein): acts upstream of or within, HEP PMID:36546731
- DDB_G0289063 (hypothetical protein): acts upstream of or within, HEP PMID:36546731
- DDB_G0293712 (longin domain-containing protein): acts upstream of or within, HEP PMID:36546731
- DDB_G0294571 (Rab GTPase): acts upstream of or within, HEP PMID:36546731
- gppA (glycoprotein gp100): acts upstream of or within, HEP PMID:36546731
- hd (Huntingtin family protein): acts upstream of or within, IMP PMID:21552328
- lvsA (BEACH domain-containing protein): acts upstream of or within, HEP PMID:36546731
- mgp1 (Cdc15/Fes/CIP4 domain-containing protein): acts upstream of or within, HEP PMID:36546731
- mhcA (myosin II heavy chain): acts upstream of or within, IMP PMID:19843280
- myoM (Rac guanyl-nucleotide exchange factor): acts upstream of or within, IMP PMID:11208126
- p2xA (P2X receptor): involved in, IMP PMID:17625565
- phgA (RabGAP/TBC domain-containing protein): acts upstream of or within, IMP PMID:10369671
- rab11B (Rab GTPase): acts upstream of or within, HEP PMID:36546731
- rab14 (Rab GTPase): acts upstream of or within, HEP PMID:36546731
- rab1A (Rab GTPase): acts upstream of or within, HEP PMID:36546731
- rab1B (Rab GTPase): acts upstream of or within, HEP PMID:36546731
- rab1C (Rab GTPase): acts upstream of or within, HEP PMID:36546731
- rab21 (Rab GTPase): acts upstream of or within, HEP PMID:36546731
- rab2A (Rab GTPase): acts upstream of or within, HEP PMID:36546731
- rab2B (Rab GTPase): acts upstream of or within, HEP PMID:36546731
- rab32A (Rab GTPase): acts upstream of or within, HEP PMID:36546731
- rab5B (Rab GTPase): acts upstream of or within, HEP PMID:36546731
- rab7A (Rab GTPase): acts upstream of or within, HEP PMID:36546731
- rab7B (Rab GTPase): acts upstream of or within, HEP PMID:36546731
- rab8A (Rab GTPase): acts upstream of or within, HEP PMID:36546731
- rab8B (Rab GTPase): acts upstream of or within, HEP PMID:36546731
- rabA (Rab GTPase): acts upstream of or within, HEP PMID:36546731
- rabG2 (Rab GTPase): acts upstream of or within, HEP PMID:36546731
- rabL (GTP binding protein RARE7L): acts upstream of or within, HEP PMID:36546731
- rabM (Rab GTPase): acts upstream of or within, HEP PMID:36546731
- rabN1 (Rab GTPase): acts upstream of or within, HEP PMID:36546731
- rabO (Rab GTPase): acts upstream of or within, HEP PMID:36546731
- rabS (Rab GTPase): acts upstream of or within, HEP PMID:36546731
- rabY (Rab GTPase): acts upstream of or within, HEP PMID:36546731
- sec1 (Sec1-like family protein): acts upstream of or within, HEP PMID:36546731
- sybA (synaptobrevin domain-containing protein): acts upstream of or within, HEP PMID:36546731
- sybB (synaptobrevin domain-containing protein): acts upstream of or within, HEP PMID:36546731
- syn10 (hypothetical protein): acts upstream of or within, HEP PMID:36546731
- syn16B (t-SNARE family protein): acts upstream of or within, HEP PMID:36546731
- syn1B (t-SNARE family protein): acts upstream of or within, HEP PMID:36546731
- syn5 (t-SNARE family protein): acts upstream of or within, HEP PMID:36546731
- syn6 (hypothetical protein): acts upstream of or within, HEP PMID:36546731
- syn7A (syntaxin 7): acts upstream of or within, HEP PMID:36546731
- syn7B (hypothetical protein): acts upstream of or within, HEP PMID:36546731
- syn8B (hypothetical protein): acts upstream of or within, HEP PMID:36546731
- tspC (tetraspanin family protein): acts upstream of or within, IMP PMID:27597994
- vmp1 (TMEM49 family protein): acts upstream of or within, IMP PMID:18550798
- vti1A (v-SNARE family protein): acts upstream of or within, HEP PMID:36546731
- vti1B (hypothetical protein): acts upstream of or within, HEP PMID:36546731
- vwkA (Alpha kinase family protein): acts upstream of or within, IMP PMID:19843280
- ykt6 (longin domain-containing protein): acts upstream of or within, HEP PMID:36546731

Further genes annotated to more specific terms (9):
- DDB_G0274805 (SH3 domain-containing protein)
- dymB (dynamin B)
- p2xB (hypothetical protein)
- p2xC (hypothetical protein)
- p2xD (hypothetical protein)
- p2xE (hypothetical protein)
- rab11A (Rab GTPase)
- sodC (superoxide dismutase)
- xacA (RhoGAP domain-containing protein)

GO term: hypotonic response
Any process that results in a change in state or activity of a cell or an organism (in terms of movement, secretion, enzyme production, gene expression, etc.) as a result of detection of, or exposure to, a hypotonic environment, i.e. an environment with a lower concentration of solutes than the organism or cell.
Identifier: GO:0006971
Synonyms: hypo-osmotic response
Parent terms: is a response to osmotic stress
Child terms with annotated genes: cellular hypotonic response (10)
